Organism: Homo sapiens
Source: Enrichr library Tabula Sapiens
Set type: marker genes of a cell type
Resource: https://tabula-sapiens-portal.ds.czbiohub.org/

Genes (100):
RPS3, RPL37, FTL, ADIRF, DSTN, MT-ND4, RPS6, RPS14, RPL30, MGP, RPS9, RPL3, RPL35A, RPL21, MT-ND3, RPL18A, EEF1A1, FTH1, RPL32, TIMP3, RPL15, RPS18, RPL41, HSP90AA1, PTMA,
MT2A, RPS28, FOS, MT-ND2, CST3, RPL28, CEBPD, HSPA1A, IGFBP5, KLF2, JUN, RPL12, MT-CO1, TAGLN, RPL8, RPS27A, RPL9, RPL34, RPL37A, IGFBP7, RPS8, RPS13, RPL5, TPM1, RPL11,
RPS27, TMSB4X, RPS15, TPT1, MT-ATP6, FAU, SPARCL1, RPS19, RPS16, JUND, RPL13A, EGR1, IGFBP6, RPLP1, RHOB, NACA, GADD45B, TXNIP, C11orf96, BTG1, ZFP36, RPS24, RPS4X, RGS5, RPS3A,
MT-CYB, S100A6, VIM, MT-CO2, H3-3B, MYL9, MT-ND1, RPL7A, TPM2, MT-CO3, MT-ND5, EIF1, RPS11, MYH11, RPL29, RPS23, RPL18, ACTG1, B2M, RPL19, FOSB, ACTA2, MYL6, CALD1, LGALS1

Set: Prostate-smooth Muscle Cell
